Organism: Homo sapiens
Source: Alliance of Genome Resources disease annotations
Evidence codes: IAGP association of genotype and phenotype

Associated genes (1):
- C8A (complement C8 alpha chain): implicated, IAGP

Disease: type I complement component 8 deficiency
A complement deficiency that is characterized by deficiency of the alpha subunit of complement protein 8, which causes increased susceptibility to recurrent bacterial infections, especially to Neisseria meningitidis, and has material basis in autosomal recessive inheritance of mutation in the C8A gene, which produces the alpha subunit of complement component 8 important in forming membrane attack complexes.
Identifier: DOID:0060301
Synonyms: C8AG DEFICIENCY; C8 ALPHA-GAMMA DEFICIENCY; C8A-RELATED CONDITION; C8D1; C8 deficiency type I
Parent terms: is a hypersensitivity reaction type III disease; is a complement deficiency
